# MP_ABNORMAL_INCISOR_MORPHOLOGY

Organism: Mus musculus
Source: MSigDB 2026.2.Mm, Mammalian Phenotype Ontology

any structural anomaly of the long teeth, normally consisting of two pairs, top and bottom, that are the most anterior and prominent in the jaw

Members (112):
Tgfb1 Dlx5 Foxn3 Tnfrsf11a Slc20a2 Ctnnb1 Foxa2 Ehbp1l1 Grem2 Lamc2 Src Nectin3 Ide Hsp90aa1 Satb2 Ltbp1 Agpat2 Rpgrip1l Itga11 Mast4 Pax9 Amtn Wwp2 Postn Evc2
Antxr1 Npr2 Tbx1 Ostm1 Pvr Cdon Tcirg1 Exoc3l2 Acvr2a Arl6 Gja1 Amelx Wnt10a Rogdi Slc39a13 Tchp Fgfr3 Fgf10 Ift27 Fst Pkhd1 Mitf Pitx2 Fam20a Nfe2l2
Sparc Runx2 Chuk Setd5 Eda Idua Bcl11b Ltbp3 Sostdc1 E330023G01Rik Lef1 Ptch1 Ascl5 Strada Prickle1 Slc25a21 Lrp6 Morc2a Zic5 Lrp4 Nfic Gas1 Fuz Traf6 Osr2
Zmpste24 Sp6 Ambn Msx1 Csf1 Disp1 Vax1 4930453N24Rik Evc B9d2 Aff3 Bmp7 Gli2 Tnn Nectin1 Mmp14 Mtf2 Jmjd4 Peds1 Fgfr1 Irx1 Lpar1 Vegfa Ibsp Lmna
Enam Edar Fgfr2 Gata3 Spry4 Inhba Irf6 Fgf9 Ccnd1 Bnip2 Fig4 Edaradd

Exact source: MP:0005358
